Regulator: Tbx4 (T-box 4)
Species: Mus musculus
Database: RegNetwork

Targets (3):
Pitx1 Fgf10 Ncoa3
